Gene list: Angelman syndrome due to maternal 15q11q13 deletion ORPHA:98794
Species: Homo sapiens
Database: Enrichr library Orphanet Augmented 2021
Set type: genes associated with a disease
Resource: http://www.orphadata.org/

Genes (102):
ZNF644, TNKS, GARNL3, GUCY1A2, ROBO2, NBEA, FAM135A, CNTN1, ATRNL1, ANKRD17, DNM1L, SMARCAD1, PCM1, GSTA4, SACS, STOX2, ZNF638, ANKRD26, TCAF1, KIF3A, MIB1, GAREM1, ZMYM4, ZFYVE9, KIF21A,
FEM1B, PREPL, USP46, APC, STXBP5L, ADGRL3, NEK1, DZIP1, PGAP1, RIF1, MYO9A, MRTFB, QSER1, TRIM2, UBE3A, ADGRB3, KCNIP4, LCA5, DOCK7, HACE1, RANBP2, HECTD2, TTC3, PCLO, FER,
RB1CC1, MAP1B, HOMER1, DMD, LRP6, NF1, IFT81, ANK2, PTPN11, RUFY3, KLHL23, ABI2, SHPRH, AFDN, ATRX, MATR3, AHI1, DST, HECTD1, HFM1, NDUFS1, TP53BP1, CEP290, CACNA2D1, CAND1,
WNK3, CLASP2, SOX5, CSRNP3, PIK3C2A, NUCKS1, FZD3, MAP4K3, FAM13C, KIF5B, OCA2, SMAD5, ARHGAP5, LRCH2, ZDBF2, MAGI1, TET1, GPM6B, DYNC2H1, MYH10, CDON, PLEKHA5, DLG2, SLC30A9, BMPR1A,
DZIP3, UBR3
